Gene list: GOBP_L_VALINE_CATABOLIC_PROCESS
Species: Mus musculus
Database: MSigDB 2026.2.Mm, GO biological process
Description: L-valine catabolic process
Exact source: GO:0006574

Members (11):
- Acad8 (acyl-Coenzyme A dehydrogenase family, member 8)
- Aldh6a1 (aldehyde dehydrogenase family 6, subfamily A1)
- Bcat1 (branched chain aminotransferase 1, cytosolic)
- Bcat2 (branched chain aminotransferase 2, mitochondrial)
- Bckdha (branched chain ketoacid dehydrogenase E1, alpha polypeptide)
- Bckdhb (branched chain ketoacid dehydrogenase E1, beta polypeptide)
- Bckdk (branched chain ketoacid dehydrogenase kinase)
- Dbt (dihydrolipoamide branched chain transacylase E2)
- Echs1 (enoyl Coenzyme A hydratase, short chain, 1, mitochondrial)
- Hibadh (3-hydroxyisobutyrate dehydrogenase)
- Hibch (3-hydroxyisobutyryl-Coenzyme A hydrolase)
